calcium-dependent protein kinase regulator activity
Mus musculus, Gene Ontology annotations

Modulates the activity of a calcium-dependent protein kinase, an enzyme which phosphorylates a protein in a calcium-dependent manner.

Identifier: GO:0010858
Parent terms: is a protein kinase regulator activity
Child terms with annotated genes: calcium-dependent protein kinase inhibitor activity (3)
Aspect: molecular function
Evidence codes: IDA direct assay

Genes annotated directly (1):
- Hmgb1 (high mobility group box 1): enables, IDA PMID:7741753

Further genes annotated to more specific terms (3):
- Camk2n1 (calcium/calmodulin-dependent protein kinase II inhibitor 1)
- Camk2n2 (calcium/calmodulin-dependent protein kinase II inhibitor 2)
- Cib1 (calcium and integrin binding 1)
